Gene set: PMC2496917-1471-2164-9-348.nxml--BT-474 Breast Cancer Cell Line RPS6KB1-suppressed RPS6KB1
Species: Homo sapiens
Database: Enrichr library Rummagene kinases
Study: PMC2496917
Set type: gene sets mined from supplementary tables of open-access papers
Resource: https://rummagene.com/

Genes (17):
IFI44L, ARL11, CDKN2B, RELB, COL5A1, B2M, BRINP3, PCDH11X, CDKN2A, SOX15, ST3GAL6, SCD, VTCN1, OASL, PCDH11Y, PPP1R12B, PCDH10
